otic placode formation (GO:0043049)
Homo sapiens, miEAA, GO Annotations indirect mature

microRNAs (33):
hsa-miR-3973 hsa-miR-148b-3p hsa-miR-4501 hsa-miR-5011-5p hsa-miR-574-5p hsa-miR-548u hsa-miR-520g-3p hsa-miR-7161-5p hsa-miR-181a-5p hsa-miR-5589-3p hsa-miR-1277-5p hsa-miR-670-5p hsa-miR-223-5p hsa-miR-6507-3p hsa-miR-297 hsa-miR-877-5p hsa-miR-335-5p hsa-miR-466 hsa-miR-888-5p hsa-miR-489-3p hsa-miR-675-3p hsa-miR-567 hsa-miR-4666a-5p hsa-miR-520h hsa-miR-8070
hsa-miR-4432 hsa-miR-3924 hsa-miR-6867-5p hsa-miR-198 hsa-miR-190a-3p hsa-miR-4787-3p hsa-miR-377-3p hsa-miR-2681-5p
